spindle assembly (GO:0051225)
Caenorhabditis elegans, WormEnrichr library GO Biological Process 2018

Set type: genes annotated to a Gene Ontology biological process

Genes (14):
- air-1 (Aurora kinase)
- bmk-1 (Kinesin-like protein)
- ebp-1 (microtubule End Binding Protein)
- ebp-2 (Calponin homology domain-containing protein)
- ebp-3 (EB1 C-terminal domain-containing protein)
- gip-1 (Gamma tubulin complex component protein N-terminal domain-containing protein;Gamma-tubulin complex component)
- klp-18 (Kinesin motor domain-containing protein)
- klp-7 (Kinesin-like protein)
- lis-1 (Lissencephaly-1 homolog)
- rsa-1 (Serine/threonine-protein phosphatase 2A regulatory subunit rsa-1)
- tbg-1 (Tubulin gamma chain)
- tpxl-1 (TPX2 domain-containing protein)
- ZK1127.4 (Protein BCCIP homolog)
- zyg-1 (putative serine/threonine-protein kinase zyg-1)
